# Sarcoidosis

Organism: Homo sapiens
Source: DisGeNET, curated associations
Class: Disease or Syndrome

Associated genes (8):
- HLA-DRB1 (major histocompatibility complex, class II, DR beta 1): score 0.70; CTD, ORPHANET; 2 papers
- BTNL2 (butyrophilin like 2): score 0.70; CTD, ORPHANET; 1 papers
- ANXA11 (annexin A11): score 0.50; CTD; 1 papers
- IL18 (interleukin 18): score 0.40; CTD; 1 papers
- HLA-DPB1 (major histocompatibility complex, class II, DP beta 1): score 0.39; CTD; 3 papers
- SLC11A1 (solute carrier family 11 member 1): score 0.35; CTD; 1 papers
- TGFB1 (transforming growth factor beta 1): score 0.35; CTD; 1 papers
- SOD2 (superoxide dismutase 2): score 0.30; CTD; 1 papers

UMLS: C0036202
